# SPO11

Organism: Homo sapiens
Source: Harmonizome dataset Pathway Commons Protein-Protein Interactions
Set type: interacting protein
Association: protein-protein associations from low-throughput or high-throughput protein-protein interaction data
Measurement: association by data aggregation

SPO11 meiotic protein covalently bound to DSB. Meiotic recombination and chromosome segregation require the formation of double-strand breaks (DSBs) in paired chromosome homologs. During meiosis in yeast, a meiotic recombination protein is covalently-linked to the 5' end of DSBs and is essential for the formation of DSBs. The protein encoded by this gene is similar in sequence and conserved features to the yeast meiotic recombination protein. The encoded protein belongs to the TOP6A protein family. Several transcript variants encoding different isoforms have been found for this gene, but the full-length nature of only two of them have been described. [provided by RefSeq, Jul 2008] (NCBI Entrez Gene Database, 23626)

Genes (5):
- RBBP8 (RB binding protein 8, endonuclease)
- NBN (nibrin)
- MRE11 (MRE11 double strand break repair nuclease)
- RAD50 (RAD50 double strand break repair protein)
- HNF1A (HNF1 homeobox A)

Link: http://www.ncbi.nlm.nih.gov/gene/23626
